Organism: Homo sapiens
Source: Human Phenotype Ontology gene annotations

Genes with this phenotype in their diseases (5):
- PAH (phenylalanine hydroxylase): phenylketonuria (OMIM:261600, 20/20)
- PCCB (propionyl-CoA carboxylase subunit beta): propionic acidemia (OMIM:606054, 20/20)
- PCCA (propionyl-CoA carboxylase subunit alpha): propionic acidemia (OMIM:606054, 20/20)
- BCKDHA (branched chain keto acid dehydrogenase E1 subunit alpha): maple syrup urine disease type 1A (OMIM:248600, 20/20)
- HMGCL (3-hydroxy-3-methylglutaryl-CoA lyase): 3-hydroxy-3-methylglutaric aciduria (OMIM:246450)

Phenotype: Increased level of hippuric acid in urine
An increase in the level of hippuric acid in the urine.
Identifier: HP:0410066
Synonyms: Increased level of N-benzoylglycine in urine
Parent terms: is a Abnormal urine carboxylic acid level
